Organism: Homo sapiens
Source: Enrichr library Rare Diseases GeneRIF ARCHS4 Predictions
Set type: genes associated with a disease
Resource: https://www.ncbi.nlm.nih.gov/gene/about-generif

Genes (200):
ABCA7, ABTB1, AC018755.18, ADAM8, ADCY7, ADGRE1, ADGRE2, ADGRE3, ADGRE5, ADGRG3, AKNA, ALOX5, AOAH, AP5B1, APBB1IP, APOBR, ARAP1, ARHGAP25, ARHGAP27, ARHGAP30, ARHGAP4, ARHGAP45, ARHGAP9, ARHGEF1, ARPC1B,
ARRB2, ATG16L2, ATP2A3, C11orf21, C19orf38, C5AR1, CCDC88B, CCND3, CD300LB, CD53, CDC42SE1, CEACAM3, CFP, CLEC12A, CORO1A, COTL1, CPPED1, CSF2RB, CSK, CTDSP1, CTSS, CXCR1, CXCR2, CYBA, CYTH1,
CYTH4, DEF6, DENND1C, DOCK2, DOCK8, DOK2, DOK3, DPEP2, EFHD2, EHBP1L1, ELF4, EVI2B, FAM157A, FCGR3A, FCN1, FERMT3, FGD3, FGR, FMNL1, FPR1, FPR2, FRAT1, GLT1D1, GMIP, GNAI2,
GPSM3, GRK2, GRK6, HCK, HCLS1, HK3, HLA-A, HLA-B, HLA-C, HLA-E, HRH2, ICAM3, IL10RA, IL17RA, IL6R, IRF1, ITGAL, ITGAM, ITGAX, JAML, LAPTM5, LCP1, LCP2, LGALS9, LILRA1,
LILRA2, LILRA6, LILRB2, LILRB3, LITAF, LRCH4, LRRC25, LSP1, LYN, MMP25, MOB3A, MPEG1, MSRB1, MYD88, MYO1F, MYO1G, NADK, NBEAL2, NCF1, NCF1B, NCF1C, NCF2, NCF4, NFAM1, NLRC5,
NOD2, OSCAR, P2RY13, PADI4, PARVG, PIK3CD, PIK3R5, PILRA, PLBD1, PLCB2, PPM1M, PPP1R18, PREX1, PRKCD, PSD4, PSTPIP1, PTAFR, PTPN6, R3HDM4, RAC2, RARA, RASAL3, RASGRP2, RASGRP4, RASSF5,
RGS14, RHOG, RIN3, RNF166, RPS6KA1, S1PR4, SBNO2, SECTM1, SELL, SELPLG, SH3BP1, SHKBP1, SIGLEC14, SIGLEC5, SIGLEC9, SIPA1, SIRPB1, SIRPB2, SLC11A1, SLC12A9, SMAP2, SPI1, STAT5B, STAT6, STK40,
STXBP2, SUN2, TAGLN2, TAP1, TBXAS1, TCIRG1, TGFB1, THEMIS2, TLR2, TLR8, TMC6, TMEM71, TNFRSF10C, TNFRSF14, TNFRSF1B, TRAPPC14, TREML2, TYK2, UNC13D, VASP, VSIR, WAS, WIPF1, XPO6, ZDHHC18

Gene set: Griscelli syndrome type 2
